# striatum development

Organism: Sus scrofa
Source: Gene Ontology annotations
Aspect: biological process
Evidence codes: IEA electronic annotation

The progression of the striatum over time from its initial formation until its mature state. The striatum is a region of the forebrain consisting of the caudate nucleus, putamen and fundus striati.

Genes annotated directly (1):
- OGDH (oxoglutarate dehydrogenase): involved in, IEA

Further genes annotated to more specific terms (1):
INHBA

Identifier: GO:0021756
Synonyms: neostriatum development; striate nucleus development
Parent terms: is a animal gross anatomical part developmental process; part of subpallium development
Child terms with annotated genes: striatal medium spiny neuron differentiation (1)
